# ATP-dependent DNA/DNA annealing activity

Organism: Danio rerio
Source: Gene Ontology annotations
Aspect: molecular function
Evidence codes: IBA biological aspect of ancestor; ISS sequence or structural similarity

An ATP-dependent activity that facilitates the formation of a complementary double-stranded DNA molecule.

Genes annotated directly (1):
- smarcal1 (SWI/SNF related, matrix associated, actin dependent regulator of chromatin, subfamily a-like 1): enables, ISS; IBA

Identifier: GO:0036310
Synonyms: nucleoside-triphosphatase activity involved in DNA annealing
Parent terms: is a ATP-dependent activity, acting on DNA; is a DNA/DNA annealing activity
